Organism: Homo sapiens
Source: Enrichr library Rummagene transcription factors
Set type: gene sets mined from supplementary tables of open-access papers
Resource: https://rummagene.com/

Genes (118):
- ABCA9 (ATP binding cassette subfamily A member 9)
- ABCB5 (ATP binding cassette subfamily B member 5)
- ADAMTS5 (ADAM metallopeptidase with thrombospondin type 1 motif 5)
- ADCYAP1R1 (ADCYAP receptor type I)
- ADGB (androglobin)
- ADGRG4 (adhesion G protein-coupled receptor G4)
- ALS2CL (ALS2 C-terminal like)
- AQP1 (aquaporin 1 (Colton blood group))
- AQP3 (aquaporin 3 (Gill blood group))
- ARHGAP12 (Rho GTPase activating protein 12)
- ARSI (arylsulfatase family member I)
- ATP10B (ATPase phospholipid transporting 10B (putative))
- ATP10D (ATPase phospholipid transporting 10D (putative))
- ATP2C2 (ATPase secretory pathway Ca2+ transporting 2)
- AVPR1B (arginine vasopressin receptor 1B)
- BDKRB2 (bradykinin receptor B2)
- CAPN3 (calpain 3)
- CCR2 (C-C motif chemokine receptor 2)
- CD28 (CD28 molecule)
- CD34 (CD34 molecule)
- CD36 (CD36 molecule (CD36 blood group))
- CDH17 (cadherin 17)
- CELSR1 (cadherin EGF LAG seven-pass G-type receptor 1)
- CFH (complement factor H)
- CIDEA (cell death inducing DFFA like effector a)
- CMBL (carboxymethylenebutenolidase homolog)
- COCH (cochlin)
- COL13A1 (collagen type XIII alpha 1 chain)
- COL4A5 (collagen type IV alpha 5 chain)
- CPT1A (carnitine palmitoyltransferase 1A)
- CRISPLD2 (cysteine rich secretory protein LCCL domain containing 2)
- CSRP2 (cysteine and glycine rich protein 2)
- CTSL (cathepsin L)
- CTSV (cathepsin V)
- CYP51A1 (cytochrome P450 family 51 subfamily A member 1)
- DGKQ (diacylglycerol kinase theta)
- DIO2 (iodothyronine deiodinase 2)
- DMBT1 (deleted in malignant brain tumors 1)
- DPEP2 (dipeptidase 2)
- F10 (coagulation factor X)
- F5 (coagulation factor V)
- F7 (coagulation factor VII)
- FAM13A (family with sequence similarity 13 member A)
- FAT2 (FAT atypical cadherin 2)
- FGL1 (fibrinogen like 1)
- FGL2 (fibrinogen like 2)
- FKBP5 (FKBP prolyl isomerase 5)
- FOXE1 (forkhead box E1)
- FOXO3 (forkhead box O3)
- GABRA5 (gamma-aminobutyric acid type A receptor subunit alpha5)
- GADD45G (growth arrest and DNA damage inducible gamma)
- GFI1B (growth factor independent 1B transcriptional repressor)
- GGT1 (gamma-glutamyltransferase 1)
- GGT2P (gamma-glutamyltransferase 2, pseudogene)
- GGT3P (gamma-glutamyltransferase 3 pseudogene)
- GGTLC1 (gamma-glutamyltransferase light chain 1)
- GGTLC2 (gamma-glutamyltransferase light chain 2)
- GGTLC3 (gamma-glutamyltransferase light chain family member 3)
- GJB2 (gap junction protein beta 2)
- HPGD (15-hydroxyprostaglandin dehydrogenase)
- HSD17B7 (hydroxysteroid 17-beta dehydrogenase 7)
- HSPB9 (heat shock protein family B (small) member 9)
- HTR3A (5-hydroxytryptamine receptor 3A)
- IL1B (interleukin 1 beta)
- IL33R (interleukin 33 receptor)
- IL4I1 (interleukin 4 induced 1)
- IRX6 (iroquois homeobox 6)
- ISM1 (isthmin 1)
- KCNB2 (potassium voltage-gated channel subfamily B member 2)
- KCNK4 (potassium two pore domain channel subfamily K member 4)
- LGR6 (leucine rich repeat containing G protein-coupled receptor 6)
- LHFPL5 (LHFPL tetraspan subfamily member 5)
- LRRC56 (leucine rich repeat containing 56)
- LSS (lanosterol synthase)
- LVRN (laeverin)
- MAP7D2 (MAP7 domain containing 2)
- MILR1 (mast cell immunoglobulin like receptor 1)
- MKX (mohawk homeobox)
- MSC (musculin)
- MT3 (metallothionein 3)
- NDRG1 (N-myc downstream regulated 1)
- NEK11 (NIMA related kinase 11)
- NFIL3 (nuclear factor, interleukin 3 regulated)
- OLFML2B (olfactomedin like 2B)
- OVCH2 (ovochymase 2)
- PDE10A (phosphodiesterase 10A)
- PDK4 (pyruvate dehydrogenase kinase 4)
- PELI2 (pellino E3 ubiquitin protein ligase family member 2)
- PLCH1 (phospholipase C eta 1)
- PLSCR1 (phospholipid scramblase 1)
- PRLR (prolactin receptor)
- PROM2 (prominin 2)
- RB1 (RB transcriptional corepressor 1)
- RFLNA (refilin A)
- SCD (stearoyl-CoA desaturase)
- SGCZ (sarcoglycan zeta)
- SLC15A1 (solute carrier family 15 member 1)
- SLC22A3 (solute carrier family 22 member 3)
- SLC2A9 (solute carrier family 2 member 9)
- SLCO4C1 (solute carrier organic anion transporter family member 4C1)
- SPON1 (spondin 1)
- STC2 (stanniocalcin 2)
- STXBP6 (syntaxin binding protein 6)
- TAAR1 (trace amine associated receptor 1)
- TAT (tyrosine aminotransferase)
- THSD7A (thrombospondin type 1 domain containing 7A)
- TMC5 (transmembrane channel like 5)
- TMEM108 (transmembrane protein 108)
- TMEM278 (transmembrane protein 278)
- TMEM37 (transmembrane protein 37)
- TNIP3 (TNFAIP3 interacting protein 3)
- TTPA (alpha tocopherol transfer protein)
- TULP1 (TUB like protein 1)
- VWA1 (von Willebrand factor A domain containing 1)
- WNT10A (Wnt family member 10A)
- XDH (xanthine dehydrogenase)
- ZBTB16 (zinc finger and BTB domain containing 16)
- ZBTB7C (zinc finger and BTB domain containing 7C)

Gene list: PMC6117931-12864 2018 5033 MOESM3 ESM.xlsx-Br Heat LPS-Gene Symbol IRF6
Study: PMC6117931
